Compound: 2-Bromoacetophenone
Species: Homo sapiens
Database: DSigDB
Evidence: PubChem bioassay activity

Targets (2):
- ESR1 (estrogen receptor 1): Potency 54.8153 uM
- NFE2L2 (NFE2 like bZIP transcription factor 2): Ratio Potency (uM) 63.9099 uM
